Organism: Mus musculus
Source: Rat Genome Database disease ontology annotations
Evidence codes: IEP expression pattern; ISO sequence orthology

Genes annotated directly (3):
- Il1b (interleukin 1 beta): IEP PMID:9618720
- Pparg (peroxisome proliferator activated receptor gamma): ISO PMID:24194635
- Il10 (interleukin 10): treatment, ISO PMID:22553604

Disease: Eye Burns
Injury to any part of the eye by extreme heat, chemical agents, or ultraviolet radiation.
Identifier: DOID:9000173
Synonyms: Eye Burn
Parent terms: is a Eye Injuries; is a Burns
